Organism: Homo sapiens
Source: Enrichr library lncHUB lncRNA Co-Expression
Set type: genes whose expression correlates most with the named gene across public RNA-seq samples
Resource: https://amp.pharm.mssm.edu/lnchub/

Genes (100):
- DIPK1C (divergent protein kinase domain 1C)
- CADM4 (cell adhesion molecule 4)
- MEP1B (meprin A subunit beta)
- PCDHGA7 (protocadherin gamma subfamily A, 7)
- MT3 (metallothionein 3)
- HABP4 (hyaluronan binding protein 4)
- PCDHGA12 (protocadherin gamma subfamily A, 12)
- ILDR2 (immunoglobulin like domain containing receptor 2)
- PURG (purine rich element binding protein G)
- PCDHGA6 (protocadherin gamma subfamily A, 6)
- ZMAT5 (zinc finger matrin-type 5)
- PCDHGB6 (protocadherin gamma subfamily B, 6)
- ATP1B2 (ATPase Na+/K+ transporting subunit beta 2)
- UBE2D4 (ubiquitin conjugating enzyme E2 D4)
- DNAJC18 (DnaJ heat shock protein family (Hsp40) member C18)
- CABP7 (calcium binding protein 7)
- TSC22D4 (TSC22 domain family member 4)
- FAM181B (family with sequence similarity 181 member B)
- PCDHGC3 (protocadherin gamma subfamily C, 3)
- PCDHGA8 (protocadherin gamma subfamily A, 8)
- PCDHGB1 (protocadherin gamma subfamily B, 1)
- CORO2B (coronin 2B)
- MLC1 (modulator of VRAC current 1)
- CRB1 (crumbs cell polarity complex component 1)
- PCDHGA1 (protocadherin gamma subfamily A, 1)
- SLC13A4 (solute carrier family 13 member 4)
- PCDHGB5 (protocadherin gamma subfamily B, 5)
- RNASEH2C (ribonuclease H2 subunit C)
- PCDHGA4 (protocadherin gamma subfamily A, 4)
- POLR3H (RNA polymerase III subunit H)
- PCDHGA10 (protocadherin gamma subfamily A, 10)
- FGF1 (fibroblast growth factor 1)
- KCNJ10 (potassium inwardly rectifying channel subfamily J member 10)
- CMTM5 (CKLF like MARVEL transmembrane domain containing 5)
- PCDHGB4 (protocadherin gamma subfamily B, 4)
- PCDHGA11 (protocadherin gamma subfamily A, 11)
- PCDHGA9 (protocadherin gamma subfamily A, 9)
- PCDHGA5 (protocadherin gamma subfamily A, 5)
- SLC10A2 (solute carrier family 10 member 2)
- CLIP2 (CAP-Gly domain containing linker protein 2)
- TTYH1 (tweety family member 1)
- GPM6B (glycoprotein M6B)
- PCDHGA3 (protocadherin gamma subfamily A, 3)
- IL17D (interleukin 17D)
- HEPN1 (hepatocellular carcinoma, down-regulated 1)
- GDF1 (growth differentiation factor 1)
- IQCK (IQ motif containing K)
- DTNA (dystrobrevin alpha)
- PCDHGA2 (protocadherin gamma subfamily A, 2)
- HTR2C (5-hydroxytryptamine receptor 2C)
- GFAP (glial fibrillary acidic protein)
- SHISA4 (shisa family member 4)
- IFI27L2 (interferon alpha inducible protein 27 like 2)
- CKB (creatine kinase B)
- NIM1K (NIM1 serine/threonine protein kinase)
- WSCD1 (WSC domain sialate O sulfotransferase 1)
- SIRT2 (sirtuin 2)
- TRPM3 (transient receptor potential cation channel subfamily M member 3)
- DPF3 (double PHD fingers 3)
- MFRP (membrane frizzled-related protein)
- FEZ1 (fasciculation and elongation protein zeta 1)
- PCDHGB7 (protocadherin gamma subfamily B, 7)
- APBB1 (amyloid beta precursor protein binding family B member 1)
- METRN (meteorin, glial cell differentiation regulator)
- CDIP1 (cell death inducing p53 target 1)
- BAALC (BAALC binder of MAP3K1 and KLF4)
- PPP2R2B (protein phosphatase 2 regulatory subunit Bbeta)
- PCDHGC4 (protocadherin gamma subfamily C, 4)
- SCRG1 (stimulator of chondrogenesis 1)
- POMT1 (protein O-mannosyltransferase 1)
- HVCN1 (hydrogen voltage gated channel 1)
- HES5 (hes family bHLH transcription factor 5)
- TUBB2B (tubulin beta 2B class IIb)
- KCNF1 (potassium voltage-gated channel modifier subfamily F member 1)
- CRYL1 (crystallin lambda 1)
- SAMD14 (sterile alpha motif domain containing 14)
- PHACTR3 (phosphatase and actin regulator 3)
- SERP2 (stress associated endoplasmic reticulum protein family member 2)
- RAB41 (RAB41, member RAS oncogene family)
- PCDHGC5 (protocadherin gamma subfamily C, 5)
- PCDHGB3 (protocadherin gamma subfamily B, 3)
- HEPACAM (hepatic and glial cell adhesion molecule)
- USP2 (ubiquitin specific peptidase 2)
- NKAIN4 (sodium/potassium transporting ATPase interacting 4)
- PCDHGB2 (protocadherin gamma subfamily B, 2)
- FHIT (fragile histidine triad diadenosine triphosphatase)
- GIPR (gastric inhibitory polypeptide receptor)
- ACYP2 (acylphosphatase 2)
- MSRA (methionine sulfoxide reductase A)
- PLEKHB1 (pleckstrin homology domain containing B1)
- SLIRP-OT1 (SLIRP overlapping transcript 1)
- DENND2A (DENN domain containing 2A)
- CERS1 (ceramide synthase 1)
- IQCJ-SCHIP1 (IQCJ-SCHIP1 readthrough)
- SCHIP1 (schwannomin interacting protein 1)
- TMPRSS5 (transmembrane serine protease 5)
- FAM229B (family with sequence similarity 229 member B)
- MIR9-1HG (MIR9-1 host gene)
- LGI1 (leucine rich glioma inactivated 1)
- ANK2 (ankyrin 2)

Gene set: LINC01954
